regulation of endothelial cell chemotaxis to fibroblast growth factor
Canis lupus familiaris, Gene Ontology annotations

Any process that modulates the frequency, rate or extent of endothelial cell chemotaxis to fibroblast growth factor.

Identifier: GO:2000544
Parent terms: is a regulation of cell chemotaxis to fibroblast growth factor; is a regulation of endothelial cell chemotaxis
Regulates: regulates endothelial cell chemotaxis to fibroblast growth factor
Child terms with annotated genes: negative regulation of endothelial cell chemotaxis to fibroblast growth factor (1); positive regulation of endothelial cell chemotaxis to fibroblast growth factor (1)
Aspect: biological process
Evidence codes: IEA electronic annotation

Genes annotated directly (2):
- FGF1 (fibroblast growth factor 1): involved in, IEA
- FGF4 (fibroblast growth factor 4): involved in, IEA

Further genes annotated to more specific terms (2):
- FGF16 (fibroblast growth factor 16)
- CXCL13 (C-X-C motif chemokine ligand 13)
